# mitochondrial iron-sulfur cluster export pathway

Organism: Rattus norvegicus
Source: Rat Genome Database Pathway Ontology annotations
Evidence codes: ISO sequence orthology

The core mitochondrial iron-sulfur assembly and export pathways are crucial for the assembly of cytosolic and nuclear Fe-S proteins. Despite knowledge of the export system, the  species that is actually transported remains to be determined. The exported molecule is usually termed X-S.

Genes annotated directly (2):
- Gfer (growth factor, augmenter of liver regeneration): ISO PMID:25245479
- Abcb7 (ATP binding cassette subfamily B member 7): ISO PMID:25245479

Identifier: PW:0002637
Parent terms: part of iron-sulfur cluster protein biogenesis pathway
